Colonic atresia
Homo sapiens, Enrichr library Rare Diseases AutoRIF Gene Lists

Set type: genes associated with a disease
Resource: https://amp.pharm.mssm.edu/geneshot/

Genes (12):
- SHH (sonic hedgehog signaling molecule)
- FGF10 (fibroblast growth factor 10)
- KY (kyphoscoliosis peptidase)
- FGFR2 (fibroblast growth factor receptor 2)
- PAM (peptidylglycine alpha-amidating monooxygenase)
- FES (FES proto-oncogene, tyrosine kinase)
- UBC (ubiquitin C)
- KIT (KIT proto-oncogene, receptor tyrosine kinase)
- CHIA (chitinase acidic)
- FOXF1 (forkhead box F1)
- SMS (spermine synthase)
- BAD (BCL2 associated agonist of cell death)
